WAY-299590
Homo sapiens, Probes & Drugs

Targets (4):
- CYP2C19 (cytochrome P450 family 2 subfamily C member 19): cellular pActivity 6.3
- CYP2C9 (cytochrome P450 family 2 subfamily C member 9): cellular pActivity 5.7
- INHA (inhibin subunit alpha): biochemical pActivity 4.85
- MAPK14 (mitogen-activated protein kinase 14): biochemical pActivity 6.27
